Organism: Canis lupus familiaris
Source: Gene Ontology annotations
Aspect: molecular function
Evidence codes: IBA biological aspect of ancestor; IEA electronic annotation

Genes annotated directly (2):
- A0A8I3MMT1: enables, IBA; IEA
- NDUFAB1 (NADH:ubiquinone oxidoreductase subunit AB1): enables, IBA; IEA

GO term: acyl binding
Binding to an acyl group, any group formally derived by removal of the hydroxyl group from the acid function of a carboxylic acid.
Identifier: GO:0000035
Parent terms: is a small molecule binding
